stress-activated MAPK cascade
Danio rerio, Gene Ontology annotations

A MAPK cascade that starts with the activation of a stress-activated MAP kinase cascade.

Identifier: GO:0051403
Synonyms: stress-activated MAPK signaling pathway; stress-activated MAPK signalling pathway; stress-activated MAPKKK cascade; stress-activated MAPKKK signaling pathway; stress-activated MAPKKK signalling pathway
Parent terms: is a MAPK cascade; is a stress-activated protein kinase signaling cascade
Aspect: biological process
Evidence codes: IBA biological aspect of ancestor

Genes annotated directly (1):
- map3k20a (mitogen-activated protein kinase kinase kinase 20a): involved in, IBA
